Organism: Homo sapiens
Source: miEAA, miRTarBase mature

microRNAs (1):
hsa-miR-335-5p

microRNA set: DENND3
